Organism: Rattus norvegicus
Source: Rat Genome Database disease ontology annotations
Evidence codes: ISO sequence orthology

Genes annotated directly (1):
- Crh (corticotropin releasing hormone): ISO from CTD PMID:12699433

Disease: pituitary apoplexy
The sudden loss of blood supply to the PITUITARY GLAND, leading to tissue NECROSIS and loss of function (PANHYPOPITUITARISM). The most common cause is hemorrhage or INFARCTION of a PITUITARY ADENOMA. It can also result from acute hemorrhage into SELLA TURCICA due to HEAD TRAUMA; INTRACRANIAL HYPERTENSION; or other acute effects of central nervous system hemorrhage. Clinical signs include severe HEADACHE; HYPOTENSION; bilateral visual disturbances; UNCONSCIOUSNESS; and COMA.
Identifier: DOID:1129
Parent terms: is a pituitary infarct; is a Intracranial Hemorrhages
